Organism: Caenorhabditis elegans
Source: WormEnrichr library GO Biological Process AutoRIF Predicted zscore
Set type: genes predicted for the term from their co-expression with genes already linked to it

Genes (200):
aat-5 abts-3 acy-2 aex-3 aexr-3 amt-3 apt-9 arcp-1 arrd-6 atln-2 bug-1 C03H5.6 C26D10.6 cab-1 cal-4 camt-1 ccb-1 cdka-1 cest-19 cfi-1 cha-1 che-12 che-7 ckk-1 ckr-2
cla-1 clh-2 clip-1 cmk-1 cpna-5 daf-37 daf-5 dgk-1 dgk-3 dgk-5 DH11.5 dmsr-1 dmsr-8 dop-2 dop-5 dyn-1 eat-4 egl-10 egl-2 egl-21 egl-8 exp-2 F10E7.9 F19C6.3 F20D6.8
F21D12.3 F28E10.1 F32B5.7 F54C9.7 F54G2.1 F57C7.4 flp-1 fmil-1 frm-3 frm-8 frpr-9 gar-1 gar-2 gbb-1 gbb-2 gfrl-1 glb-24 glb-25 glc-3 glr-1 glr-5 gpa-3 gpa-7 gpcp-1 gpr-158
grk-2 H10E21.5 hda-4 hif-1 ida-1 ilcr-1 inx-1 jip-1 jnk-1 jph-1 K02F2.5 K05F1.6 K09E4.4 kcc-2 kcnl-1 kcnl-3 kin-1 klp-4 kvs-3 lev-10 lgc-39 lgc-56 lge-1 lim-9 lin-14
madd-4 marc-5 mec-1 mec-4 mfsd-6 mgl-2 mgl-3 mpz-1 nca-2 ncx-4 nep-11 nep-21 nep-26 nhr-1 nhr-157 nhr-88 nlp-14 npr-16 npr-2 nrsn-1 nrx-1 nssp-70 olrn-1 pde-1 pde-3
pde-4 pdfr-1 pghm-1 pitp-1 plc-1 pll-1 prhg-1 ptl-1 ptp-3 qui-1 R13H7.2 rab-3 rbf-1 rga-6 rgs-6 rimb-1 rpy-1 sbt-1 scd-2 seb-3 shk-1 shl-1 sipa-1 slo-1 slo-2
snt-4 srsy-2 sul-2 syd-1 T04C9.1 T12A7.2 T28D6.5 tag-180 tbc-16 tbc-8 tmc-1 tmem-132 tom-1 tpa-1 trk-1 trp-1 trp-2 twk-17 twk-2 tyra-3 ubc-17 unc-1 unc-10 unc-103 unc-104
unc-13 unc-14 unc-16 unc-18 unc-2 unc-25 unc-31 unc-36 unc-41 unc-49 unc-58 unc-7 unc-73 unc-77 unc-79 unc-80 unc-9 VM106R.1 W05F2.7 xbx-5 Y54G2A.26 Y73F8A.5 ZC443.4 ZC581.9 zfh-2

Gene set: cellular response to calcium ion (GO:0071277)
